# spermatogenic failure 38

Organism: Drosophila melanogaster
Source: Alliance of Genome Resources disease annotations
Evidence codes: IEA electronic annotation

A spermatogenic failure characterized by multiple morphologic abnormalities of the flagella resulting in infertility and asthenoteratozoospermia that has material basis in homozygous or compound heterozygous mutation in the ARMC2 gene on chromosome 6q21.

Associated genes (1):
- CG32668 (uncharacterized protein): implicated via orthology, IEA based on ARMC2 (Hsa), Armc2 (Mmu)

Identifier: DOID:0111919
Synonyms: ARMC2-RELATED DISORDER; SPGF38
Parent terms: is a autosomal recessive disease; is a spermatogenic failure
